Organism: Drosophila melanogaster
Source: GTRD 18.06
Method: at least one ChIP-seq meta-cluster of the factor in the promoter, -1000 to +100 bp from the transcription start site

Bound genes (1828):
14-3-3zeta, Abl, Abp1, Ac13E, Ac78C, Acat1, Acbp1, Ace, acs, Acsl, Act5C, Adar, Adck1, Adf1, Adgf-A, Adgf-A2, Adss, AGBE, AGO1, Agpat4, agt, AIMP1, Akap200, alc, Ald1,
Aldh7A1, Alg1, Alg3, alph, alpha-Est10, alphaCOP, alphaTub84B, Ama, amon, AMPdeam, Amph, amrt, Amun, Ank2, anox, AnxB10, AnxB11, AnxB9, aop, aos, ap, AP-1gamma, Apoltp, app, Appl,
apt, Aptx, Argk1, arr, Art3, aru, Asator, AsnS, ASPP, asRNA:CR43243, asRNA:CR43257, asRNA:CR43467, asRNA:CR43833, asRNA:CR44367, asRNA:CR44375, asRNA:CR44429, asRNA:CR44512, asRNA:CR44850, asRNA:CR44989, asRNA:CR44996, asRNA:CR45108, asRNA:CR45131, asRNA:CR45142, asRNA:CR45270, asRNA:CR45682,
asRNA:CR45827, asRNA:CR45928, asRNA:CR46005, asRNA:CR46082, asRNA:CR46145, asRNA:CR46263, asRNA:CR46264, ast, Atat, Atet, Atf3, Atg17, Atg18a, Atg5, Atg6, Atg8a, atl, Atox1, ATP8A, Atpalpha, ATPsynC, ATPsynF, aus, aux, Axn,
Axs, B4, B52, bab2, Baldspot, bam, bark, baz, bbg, bbx, Bcat, bcd, bdg, Bdp1, beat-IIIc, bel, ben, Best1, beta-Man, beta-PheRS, beta4GalNAcTB, betaCOP, betaggt-I, bi, Bin1,
blow, bnl, BOD1, bon, Boot, BORCS7, bowl, brat, Brca2, Brf, brk, brwl, BTBD9, btd, Btk, bug, Bulli, bun, bves, Bx, c11.1, c12.1, c12.2, C1GalTA, C3G,
cact, Caf1-180, CAH3, CAHbeta, Cam, can, cana, CAP, caps, capu, CBP, Cbs, cbt, Ccdc114, CD98hc, Cdc27, Cdc7, CenG1A, Cftr, CG10011, CG10026, CG10077, CG10147, CG10177, CG10232,
CG10332, CG10336, CG10433, CG10467, CG10512, CG10527, CG10555, CG10565, CG10584, CG10600, CG10602, CG10660, CG10738, CG10747, CG10863, CG10914, CG10962, CG11050, CG11151, CG11170, CG11247, CG11275, CG11357, CG1142, CG11444,
CG11523, CG11686, CG11714, CG11737, CG11779, CG11815, CG11857, CG11882, CG11964, CG11983, CG12010, CG12054, CG12065, CG12075, CG1208, CG12104, CG12112, CG12236, CG12237, CG12268, CG1227, CG12290, CG12316, CG12617, CG12643,
CG1275, CG12849, CG12851, CG12895, CG12935, CG12974, CG12986, CG13016, CG13018, CG13077, CG13082, CG13096, CG13101, CG13334, CG13339, CG13380, CG13390, CG13430, CG13484, CG13501, CG13531, CG1354, CG13560, CG1360, CG13631,
CG13707, CG13766, CG13784, CG13896, CG13912, CG13917, CG13919, CG13921, CG13928, CG13933, CG13949, CG13970, CG14085, CG14100, CG1416, CG14253, CG14339, CG14408, CG14411, CG14414, CG14502, CG14629, CG14762, CG14795, CG14852,
CG14860, CG14903, CG14968, CG14971, CG14982, CG14990, CG15019, CG15025, CG15172, CG15211, CG1544, CG15445, CG15517, CG15528, CG15536, CG15601, CG15628, CG15646, CG15771, CG15784, CG1602, CG1607, CG1628, CG1632, CG1635,
CG1640, CG1648, CG1677, CG16903, CG17065, CG17075, CG17121, CG17266, CG17294, CG17544, CG1764, CG17681, CG17726, CG17746, CG17778, CG1785, CG17896, CG18011, CG1812, CG18135, CG18170, CG1827, CG18343, CG1835, CG18428,
CG18528, CG18549, CG18622, CG18659, CG18809, CG1907, CG1998, CG2004, CG2017, CG2059, CG2082, CG2201, CG2225, CG2246, CG2310, CG2608, CG2701, CG2790, CG2811, CG2865, CG2924, CG2930, CG2993, CG30010, CG30015,
CG3009, CG30099, CG30159, CG30289, CG3032, CG3036, CG3038, CG3085, CG31021, CG31038, CG31041, CG31141, CG31176, CG31223, CG31279, CG31287, CG31457, CG31516, CG31637, CG31778, CG31798, CG31808, CG31886, CG32100, CG32107,
CG32115, CG32176, CG32182, CG32243, CG3226, CG32301, CG32369, CG32425, CG32486, CG32512, CG32647, CG32700, CG32767, CG32772, CG32812, CG33080, CG33111, CG33155, CG33169, CG33170, CG33177, CG33203, CG33228, CG33229, CG33272,
CG3337, CG33465, CG3358, CG33635, CG33672, CG33679, CG33791, CG33932, CG33946, CG34021, CG34033, CG34056, CG34133, CG34221, CG34293, CG34309, CG34345, CG34347, CG34417, CG34447, CG3548, CG3556, CG3625, CG3626, CG3638,
CG3698, CG3726, CG3808, CG3842, CG3847, CG3862, CG3918, CG3961, CG41099, CG4119, CG4174, CG4199, CG42238, CG42240, CG42327, CG42340, CG42353, CG42524, CG42613, CG42637, CG42663, CG42673, CG42674, CG42680, CG42694,
CG42788, CG42806, CG4293, CG43072, CG43172, CG43200, CG43293, CG4338, CG43658, CG43736, CG43783, CG43844, CG43886, CG43954, CG4408, CG44286, CG44325, CG44569, CG4476, CG4496, CG4502, CG45064, CG45065, CG45086, CG45087,
CG45092, CG45218, CG45544, CG4558, CG4586, CG4593, CG4612, CG46305, CG46309, CG46311, CG46321, CG4658, CG4678, CG4733, CG4743, CG4806, CG4860, CG4914, CG4927, CG4949, CG4970, CG5004, CG5068, CG5087, CG5098,
CG5149, CG5180, CG5273, CG5455, CG5541, CG5611, CG5646, CG5674, CG5757, CG5758, CG5823, CG5846, CG5877, CG5910, CG5913, CG5953, CG5989, CG6006, CG6023, CG6044, CG6051, CG6073, CG6094, CG6106, CG6126,
CG6180, CG6204, CG6282, CG6294, CG6299, CG6310, CG6333, CG6465, CG6470, CG6479, CG6550, CG6565, CG6621, CG6685, CG6693, CG6770, CG6788, CG6885, CG6891, CG6959, CG6966, CG6983, CG7029, CG7049, CG7099,
CG7149, CG7183, CG7227, CG7255, CG7328, CG7330, CG7342, CG7369, CG7379, CG7430, CG7639, CG7692, CG7694, CG7720, CG7737, CG7824, CG7920, CG7943, CG7987, CG7988, CG7991, CG8010, CG8034, CG8036, CG8079,
CG8087, CG8142, CG8173, CG8176, CG8188, CG8204, CG8230, CG8249, CG8306, CG8420, CG8468, CG8500, CG8531, CG8547, CG8611, CG8620, CG8635, CG8675, CG8788, CG8861, CG8927, CG9004, CG9008, CG9114, CG9147,
CG9171, CG9175, CG9205, CG9281, CG9328, CG9380, CG9399, CG9436, CG9471, CG9522, CG9626, CG9674, CG9815, CG9886, CG9896, CG9902, CG9921, CG9932, CG9948, CG9988, chas, chb, Chchd2, Chd64, CheB42c,
CheB93b, chif, chk, CHKov1, CHMP2B, chn, Chro, Cht11, cib, cic, cin, cindr, Cip4, Cipc, ck, CkIalpha, Clic, CLIP-190, Cln7, cm, cmet, cnc, cnn, cno, Cnx99A,
Col4a1, Coq4, Coq7, cora, corn, Cortactin, Cox17, COX6B, COX7AL2, Cp190, cpa, cpo, Cpr, Cpsf100, CR15345, CR42490, CR43142, CR44383, CR45716, CrebA, CrebB, crp, cry, CSN6, CSN7,
Csp, csw, ct, Ctns, ctp, ctrip, CtsB, CtsL1, cu, cutlet, cv-2, cwo, CycA, CycB, CycD, Cyfip, CYLD, Cyp1, Cyp310a1, cyp33, Cyp4e2, Cyp6u1, Cyp6v1, Cyt-c-p, D19B,
DAAM, Dab, dachs, dally, dco, DCP2, deltaCOP, Den1, Dfd, Dg, Dhc64C, Dhdds, DhpD, Diap1, Diap2, Dic1, Diedel, Dif, dikar, Dis3, disco-r, dl, Dlg5, dlp, dmpd,
dmrt93B, dmt, DNaseII, dnc, Doa, dock, dod, Dok, Dolk, Dp, Dp1, DPCoAC, Dph2, Dph4, Dpit47, Dpm3, Dpp10, Drat, dre4, Dronc, drongo, Drp1, ds, Dsp1, Dtwd2,
Dus2, dve, dx, E(bx), e(r), E(spl)m3-HLH, E(spl)m7-HLH, E(spl)mdelta-HLH, e(y)3, E5, Eaf, eas, ec, Echs1, Ect3, EDTP, eEF1alpha1, eEF1gamma, eff, Egfr, egl, Eglp1, Eglp4, egr, eIF2A,
eIF2Bbeta, eIF2Bepsilon, eIF4A, eIF4E1, eIF4EHP, eIF4G2, eIF6, Eip63E, Eip75B, Eip78C, elav, Elp5, Elp6, EMC5, Eno, Ent2, Eogt, Ero1L, ERR, esc, Esyt2, Ets21C, Exn, eyg, Fam92,
Fas1, Fas2, Fas3, Fatp2, FBgn0003328, FBgn0003888, FBgn0015393, FBgn0021818, FBgn0025683, FBgn0028336, FBgn0028974, FBgn0032361, FBgn0033465, FBgn0035707, FBgn0037010, FBgn0037636, FBgn0039177, FBgn0050497, FBgn0082953, FBgn0086031, FBgn0259700, FBgn0261014, FBgn0264751, FBgn0265180, FBgn0265191,
FBgn0265434, FBgn0266441, FBgn0266452, FBgn0266526, FBgn0284250, fbp, Fbw5, Fbxl4, FER, Fer1HCH, Fer2LCH, Fhos, Fib, Fkbp14, Fkbp39, Fkbp59, fl(2)d, fliI, Fmo-2, Fmr1, fng, for, foxo, fray, frc,
frj, Frl, frtz, fru, fs(1)h, fs(1)N, fs(1)Yb, Fsn, ftz-f1, Fuca, Fur1, fw, fws, fz, g, G9a, galectin, Galk, Galphai, Galphao, Galphaq, Gapdh2, Gapvd1, GatC, Gbeta13F,
Gbs-70E, gce, Gcn5, GCS2alpha, Gdap2, Gen, Gga, GILT2, glec, GlnRS, GLS, Glut4EF, Glyp, Gmap, GNBP3, Gnf1, goe, Golgin97, Gp150, Gprk2, grh, GrlHz, grn, gro, grsm,
Gs1, Gs2, GstE12, GstT4, gudu, Gug, gukh, Gyc76C, H, Hacd2, hang, HDAC1, HDAC6, hdly, heca, HemK2, heph, Hers, Hex-A, Hexo2, HisRS, HmgZ, Hml, Hnf4, HP6,
Hph, hppy, Hr3, Hrb87F, Hrd3, Hs6st, Hsc70-5, Hsp23, Hsp27, hth, htk, HtrA2, Hydr1, Idgf3, Idh, Idh3a, Idh3g, Ids, ifc, Ilk, IM18, imd, Imp, ImpL2, inaE,
inc, Indy, Ing5, Ino80, Inos, InR, IntS6, inv, Invadolysin, IP3K1, IP3K2, Ip6k, Ir94h, Irk3, Iswi, Itgbn, ITP, Itpr, jagn, Jarid2, Jasper, Jheh1, JhI-26, jim, jing,
JMJD7, jp, jumu, jvl, Kal1, Kank, Karl, Kdm2, Kdm3, kdn, Keap1, kek1, kek4, kek5, ken, kermit, Khc-73, Klp98A, klu, kmr, Kots, Kr-h1, KrT95D, kuz, l(1)10Bb,
l(1)G0320, l(2)34Fd, l(2)dtl, l(2)k01209, l(3)04053, l(3)neo38, Lac, lace, lama, Lamtor3, LanA, LanB2, larp, Lasp, lawc, lbe, Ldh, lectin-22C, lectin-28C, LeuRS-m, Lim1, lin-52, Lip3, Lk6, Lmpt,
lncRNA:CR31044, lncRNA:CR31840, lncRNA:CR32636, lncRNA:CR32660, lncRNA:CR33218, lncRNA:CR33963, lncRNA:CR34044, lncRNA:CR34335, lncRNA:CR42657, lncRNA:CR42719, lncRNA:CR42794, lncRNA:CR42862, lncRNA:CR43130, lncRNA:CR43148, lncRNA:CR43287, lncRNA:CR43475, lncRNA:CR43611, lncRNA:CR43650, lncRNA:CR43651, lncRNA:CR43686, lncRNA:CR43700, lncRNA:CR43717, lncRNA:CR43857, lncRNA:CR43900, lncRNA:CR43907,
lncRNA:CR43911, lncRNA:CR44068, lncRNA:CR44096, lncRNA:CR44149, lncRNA:CR44206, lncRNA:CR44222, lncRNA:CR44415, lncRNA:CR44458, lncRNA:CR44503, lncRNA:CR44526, lncRNA:CR44547, lncRNA:CR44589, lncRNA:CR44655, lncRNA:CR44662, lncRNA:CR44709, lncRNA:CR44712, lncRNA:CR44714, lncRNA:CR44717, lncRNA:CR44723, lncRNA:CR44754, lncRNA:CR44760, lncRNA:CR44762, lncRNA:CR44763, lncRNA:CR44805, lncRNA:CR44831,
lncRNA:CR44842, lncRNA:CR44867, lncRNA:CR44868, lncRNA:CR44893, lncRNA:CR44895, lncRNA:CR44904, lncRNA:CR44938, lncRNA:CR44966, lncRNA:CR44999, lncRNA:CR45054, lncRNA:CR45183, lncRNA:CR45234, lncRNA:CR45267, lncRNA:CR45277, lncRNA:CR45399, lncRNA:CR45433, lncRNA:CR45474, lncRNA:CR45568, lncRNA:CR45593, lncRNA:CR45643, lncRNA:CR45650, lncRNA:CR45939, lncRNA:CR45962, lncRNA:CR45973, lncRNA:CR46006,
lncRNA:CR46075, lncRNA:CR46258, lncRNA:Hsromega, lncRNA:yar, Lnk, Lnpk, loco, loj, lola, lolal, Lon, Lpin, LpR2, Lrch, Lrp4, Lsd-2, LysB, Mad, magu, Mal-A5, mam, mamo, Mapmodulin, Mat1, mbc,
Mbs, Mcad, MCU, mdy, Mec2, MED19, MED25, MED30, Mekk1, Meltrin, Men, Men-b, Mer, mesh, MESR3, Mettl3, mew, Mfe2, MFS10, MFS3, Mgat2, mgl, Mhcl, MICU1, milt,
mim, mir-14, mir-303, mir-34, mir-4949, mir-4955, mir-4962, mir-4968, mir-4975, mir-4977, mir-4978, mir-4981, mir-9377, mir-982, mir-986, Mkk4, mldr, mlt, Mmp1, mnb, Mnr, Mob2, Mocs1, modSP, Moe,
Mon1, moody, mor, Mpc1, Mpcp2, mri, mrj, Mrp4, mRpL1, mRpL11, mRpL13, mRpL23, mRpL24, mRpL33, mRpL34, mRpL41, mRpL47, mRpL53, mRpS10, mRpS2, mRpS23, mRpS30, mRpS6, mrt, msi,
msl-1, msn, Msp300, Msr-110, Mtap, mtd, MTF-1, mtgo, mthl1, mthl14, mthl3, mthl5, Mtl, MtnA, Mtpbeta, mtSSB, mTTF, mub, mud, mus301, Mvd, Mvk, Mvl, Myc, Myo31DF,
Myo61F, MYPT-75D, mys, N, NaCP60E, Nadk1b, Nagk, nan, nanos, NaPi-III, NAT1, Naxe, nclb, ND-75, ND-ASHI, ND-B8, Ndae1, nebu, Nedd4, nej, Nelf-A, Nelf-E, nemy, Nepl19, Nepl20,
Nepl8, NetA, neur, Nf-YC, NFAT, Nhe3, NijB, ninaG, NK7.1, noc, nod, nord, norpA, Nost, Np, Npc2b, Nrg, Nrt, nrv1, nrv2, NSD, Nsf2, nsl1, Nuak, Nubp2,
NUCB1, nudC, nuf, Nup205, Nup37, Nup58, Nup93-1, Nup98-96, nxf4, Oatp30B, Oatp74D, Obp83g, oc, Ocrl, Oda, Ogdh, olf186-M, opa, orb2, Orc2, Orc4, org-1, osp, out, p23,
p38b, P5CDh1, P5cr-2, Paf-AHalpha, Paip2, pan, PAN2, PAN3, par-6, Pat1, Pc, Pdcd4, Pde11, Pde8, pdgy, Pdk1, Pdp, Pdp1, PDZ-GEF, peng, Pep, Pepck1, pes, Pez, Pfrx,
Pgant4, Pgant9, Pglym78, PGRP-LF, ph-d, ph-p, PhKgamma, phr6-4, Phyhd1, Pi3K21B, Pi3K68D, pico, Piezo, PIG-F, PIG-G, PIG-H, PIG-Q, PIG-Wa, pigs, Pino, Pisd, Pits, pk, Pka-C1, pkaap,
Plc21C, Plp, plum, Pms2, Pngl, PNPase, pnr, pnt, pod1, Pof, PolD2, PolG2, PolI, Polr1E, Polr2C, Polr2F, Polr2H, Polr2I, Polr3E, PolrMT, Pomp, Poxm, Pp2A-29B, Pp2B-14D, Ppa,
prage, PRAS40, Prestin, PRL-1, Prps, prtp, Prx2, Psc, psq, ptc, Ptp10D, Ptp4E, Ptpmeg2, PTPMT1, Ptx1, puc, pum, Pus1, Pvr, px, pxb, pyd, pyr, Pyroxd1, pyx,
pzg, r-l, Rab26, Rab32, Rab39, RabGGTa, Rala, Ranbp16, RapGAP1, ras, Ras64B, raskol, raw, Rbfox1, Rca1, Rcc1, Rcd-1, rdgA, rdgB, rdgBbeta, rdgC, rdx, Reck, RecQ5, REG,
Reg-2, Reg-5, regucalcin, Reph, retm, Rev1, RFeSP, rgn, rgr, Rh5, rho, RhoGAP16F, RhoGAP18B, RhoGAP19D, RhoL, RhoU, RIOK2, Ripalpha, Rlip, RluA-1, RNASEK, Rnp4F, ro, robo1, robo2,
Roe1, Rop, roq, row, RpL11, RpL13A, RpL14, RpL17, RpL22, RpL23, RpL23A, RpL3, RpL30, RpL32, RpL41, RpL7, RpL7A, RpL8, Rpp20, RpS11, RpS14a, RpS15, RpS17, RpS27, RpS28a,
RpS28b, RpS29, RpS4, RpS5a, Rpt4, Rpt6, Rrp40, Rrp5, Rsbp15, rt, Rtca, Rtel1, Rtnl1, Rubicon, rumi, rut, S, Samuel, Sap-r, Sar1, Sarm, sba, Sc2, SCaMC, scaRNA:MeU5-C46,
Sclp, scny, SCOT, scra, ScsbetaG, scyl, Sdb, sdk, sds22, sea, Sec61beta, Sec61gamma, Secp43, SelR, Sema1a, Sema1b, Sema5c, Septin4, sesB, Sesn, Set2, Setd3, Setx, Sfxn2, sgg,
sgl, sgll, Sgs3, Sgt1, SH3PX1, Shc, shep, shg, Shmt, shn, shot, shtd, sick, sigmar, Sik3, simj, Sin3A, Sirt4, Sirup, Sk2, skd, SLIRP1, SLIRP2, sloth1, sloth2,
slv, sm, smash, SMC6, SmD3, smg, Snapin, sncRNA:157, SNF4Agamma, sno, Snoo, snoRNA:229, snoRNA:2R:9445205, snoRNA:2R:9445410, snoRNA:Me18S-A1806, snoRNA:Me18S-C1096, snoRNA:Me18S-C1968, snoRNA:Me28S-A1322, snoRNA:Me28S-A2113, snoRNA:Me28S-G3081a, snoRNA:Me28S-G3255a, snoRNA:Me28S-U2134a, snoRNA:Me28S-U2134b, snoRNA:Me28S-U3344a, snoRNA:Or-aca4,
snoRNA:Or-aca5, snoRNA:Psi18S-1275, snoRNA:Psi18S-176, snoRNA:Psi28S-1153, snoRNA:Psi28S-1232, snoRNA:Psi28S-2444, snoRNA:Psi28S-2949, snoRNA:Psi28S-3342, snoRNA:U3:9B, snoRNA:U49:66Da, snoRNA:U49:66Db, Snp, snRNA:LU, snRNA:U12, snRNA:U1:21D, snRNA:U1:95Ca, snRNA:U2:34ABb, snRNA:U4:39B, snRNP-U1-70K, snRNP-U1-C, SNRPG, Snx27, Snx3, Sobp, Socs16D,
Socs36E, sog, sol, solo, sordd1, sowah, Sox14, sp3, Spc25, spdi, Spec2, spen, spi, spirit, spn-D, Spn28Db, SppL, spri, Spt20, Sptr, Sptz, spz, sqh, Sqor, sra,
Sras, Src64B, SREBP, srp, Srp54k, Ssadh, Ssl1, SsRbeta, St2, stai, stc, step, stg, stl, Stt3A, stwl, stx, sty, Su(dx), Su(var)2-HP2, Su(z)2, sug, Sur-8, sut1, Svil,
swa, Swip-1, Sxl, Syn2, Syx17, Syx4, T48, Taf1, TAF1B, tai, Tailor, Tak1, Tango2, Tango5, tara, Tcs5, tei, tej, Ten-m, Tet, TfIIA-S, TfIIEalpha, TfIIS, Tgi, THADA,
Thor, Tim17b1, tin, Tina-1, tinc, Tis11, tko, Tlk, Tm1, tmod, tna, tnc, Tnpo-SR, Tob, toc, Toll-7, Tollo, Top1, Top2, Top3beta, tou, TP53INP, Tpi, Tpst, TRAM,
trbd, trbl, Treh, Trf4-1, trio, Trmt112, Trmt6, tRNA:Ala-CGC-1-2, tRNA:Ala-CGC-1-3, tRNA:Ala-TGC-1-1, tRNA:Arg-ACG-1-4, tRNA:Asp-GTC-1-4, tRNA:Gln-TTG-2-1, tRNA:Gly-GCC-1-13, tRNA:Gly-GCC-1-6, tRNA:His-GTG-1-4, tRNA:His-GTG-2-1Psi, tRNA:Ile-AAT-1-3, tRNA:Ile-AAT-1-4, tRNA:Ile-AAT-1-5, tRNA:Ile-AAT-1-6, tRNA:iMet-CAT-1-4, tRNA:iMet-CAT-1-5, tRNA:Leu-CAA-2-1, tRNA:Leu-CAA-2-2,
tRNA:Leu-CAA-2-3, tRNA:Lys-CTT-1-5, tRNA:Pro-CGG-2-3, tRNA:Ser-TGA-1-1, tRNA:Ser-TGA-2-1, tRNA:Thr-AGT-1-4, tRNA:Trp-CCA-2-6, tRNA:Tyr-GTA-1-7, tRNA:Tyr-GTA-1-8, tRNA:Val-CAC-1-1, tRNA:Val-TAC-1-1, trol, trx, Tsp42Ed, Tsp42Ee, Tsp42El, Tsp42Eq, Tsp42Er, Tsp86D, Tsp96F, tth, ttk, tty, tud, tun,
tutl, twz, tyn, tzn, U2af50, U3-55K, Ubc6, UbcE2H, Ubi-p63E, Ubr1, Uch-L5, Ucp4A, Ufd1, Ufsp1, Ugalt, Ugt316A1, Uhg1, Uhg4, UK114, Ulp1, unc, Unc-115a, unc-4, unc-5, Unc-76,
UQCR-Q, ush, Usp10, Usp12-46, uzip, vari, vas, velo, ver, vers, vg, Vha100-2, Vha13, Vha55, Vha68-2, vib, vig, vkg, Vps33B, vsg, Vsx1, Vsx2, wake, wapl, wcy,
wde, Wdr62, Wdr92, wech, wg, wgn, whd, Wnt5, Wsck, wuho, wun, wun2, X11Lbeta, Xbp1, Xe7, xit, Xrp1, yin, yrt, Ythdc1, Zasp52, zfh1, Zip99C, Ziz, ZnT63C,
ZnT77C, zpg, Zw

Factor: Smox (Smad on X)
